Organism: Homo sapiens
Source: miEAA, miRPathDB GO Molecular function mature

microRNAs (13):
hsa-miR-125b-1-3p, hsa-miR-135a-5p, hsa-miR-138-5p, hsa-miR-148a-3p, hsa-miR-186-5p, hsa-miR-2115-3p, hsa-miR-214-3p, hsa-miR-222-3p, hsa-miR-378a-3p, hsa-miR-451a, hsa-miR-5003-5p, hsa-miR-550a-3p, hsa-miR-6810-5p

microRNA set: telomerase activity
